# hsa-miR-4447

Organism: Homo sapiens
Source: Harmonizome dataset TargetScan Predicted Conserved microRNA Targets
Set type: microRNA
Association: target gene-microRNA associations predicted using conserved miRNA seed sequences
Measurement: association by computational motif search

Genes (150):
MBD2, SERTAD2, ANKRD34A, KMT2B, C20orf203, LDB3, LZTS3, AMOTL1, CEP170B, BCL7B, CALCOCO1, BCL2L1, IDH3B, GIT1, RIMS4, HOXC10, MEPCE, TBX6, GDF11, BRD4, MMP17, ABTB3, CACNA1C, SLC35F6, MSI1,
TCF7, PPP1R37, DTX3, PLPPR5, CBLN3, CCND2, PAX7, MGAT4B, KPNB1, LAMC1, STX1B, PADI2, UBTF, NWD1, CHRD, ZNF362, EPB41L1, COG5, IGF2, C10orf71, CREB3L1, PLXNA3, ANKRD13B, SDC1, RIMOC1,
AGAP2, PABPC1L2A, PABPC1L2B, FOXE3, LRFN1, SCNM1, TNFAIP8L2-SCNM1, TFE3, CELSR2, PDGFRA, PSD, FLNC, ANKRD52, UBE2M, SHANK3, CACNG2, SOX12, ARK2C, PHLDA3, CYP26B1, SHB, NOTCH2, KMT2D, AMD1, CADM4,
TMEM132B, WNT1, SYNGR1, SUV39H1, PRSS8, ATP1B2, GDI1, VPS37D, SYNGAP1, ZSWIM5, BORCS6, PDE4D, FBXL20, CISD3, CABP1, URM1, EPOP, THY1, NECTIN1, MYO15A, BCAM, COL26A1, SCN1B, ERF, PDLIM2,
CAPN6, MEX3A, PAPOLG, CCDC97, NCBP3, RIMBP2, NECAB2, EMX1, GRIK3, FBXO41, NRARP, PPP1R9B, GNB2, DAGLA, ASB13, PDE1B, NGFR, IGSF9B, HOXC11, PTMS, FOXP4, PXN, CSRNP2, KDM6B, ZBTB47,
GTPBP2, DOK4, ZNF385A, CDK5R2, MED29, KCNAB2, ADGRL1, MYT1L, B4GALT5, SAP30BP, ASB6, HAP1, FAM222B, ZNF618, MELTF, LENG8, CBX5, BMF, TRAF3, GATAD2B, FIGNL2, STUM, RAB6B, OLFML2A, ICOSLG

Link: http://www.targetscan.org/cgi-bin/targetscan/vert_70/targetscan.cgi?mirg=hsa-miR-4447
